Organism: Canis lupus familiaris
Source: Gene Ontology annotations
Aspect: cellular component
Evidence codes: IEA electronic annotation

Genes annotated directly: part of, IEA (5):
- CFAP119 (cilia and flagella associated protein 119)
- DNAJB13 (DnaJ heat shock protein family (Hsp40) member B13)
- NME5 (NME/NM23 family member 5)
- RSPH4A
- RSPH9

GO term: radial spoke
Protein complex that links the outer microtubule doublet of a 9+2 type ciliary or flagellar axoneme with the sheath that surrounds the central pair of microtubules. Composed of a stalk that attaches to each doublet microtubule and a globular structure (spoke head) that projects toward the central pair of microtubules.
Identifier: GO:0001534
Parent terms: is a protein-containing complex; part of axoneme
Child terms with annotated genes: radial spoke head (1); radial spoke 1 (1); radial spoke 3 (1)
